posterior dislocation of lens
Rattus norvegicus, Rat Genome Database disease ontology annotations

Identifier: DOID:14199
Parent terms: is a globe disease
Evidence codes: ISO sequence orthology

Genes annotated directly (1):
- Ltbp2 (latent transforming growth factor beta binding protein 2): ISO PMID:24908666
